Thex_448, allen brain
Homo sapiens, Human Reference Atlas ASCT+B tables

Located in: thalamus
Organ: allen brain
References: Siletti, Kimberly et al. 2022. "Transcriptomic diversity of cell types across the adult human brain." bioRxiv. https://doi.org/10.1101/2022.10.12.511898; https://doi.org/10.1101/2022.10.12.511898

Gene markers (2):
ETV1 NDRG1
